Relations of Homo sapiens CPA6 in curated interaction databases, through Pathway Commons

CPA6 interacts with AMER1 (IntAct/BioGRID) [PMID 28514442, 33961781]; DCAF8 (BioGRID) [PMID 33961781]; DICER1 (IntAct/BioGRID) [PMID 28514442, 33961781]; FBXO15 (IntAct/BioGRID) [PMID 26186194, 28514442, 33961781]; FNTB (IntAct/BioGRID) [PMID 28514442, 33961781]; FUT11 (IntAct/BioGRID) [PMID 28514442, 33961781]; HECTD3 (IntAct/BioGRID) [PMID 28514442]; PJA1 (BioGRID) [PMID 33961781]; PPM1G (IntAct/BioGRID) [PMID 28514442, 33961781]; PPP6R1 (IntAct/BioGRID) [PMID 28514442, 33961781]; TARBP2 (IntAct/BioGRID) [PMID 28514442, 33961781]; UBB (IntAct/BioGRID) [PMID 28514442, 33961781]; YWHAZ (IntAct/BioGRID) [PMID 30021884]; ZZEF1 (IntAct/BioGRID) [PMID 28514442, 33961781].